Organism: Homo sapiens
Source: Rat Genome Database disease ontology annotations
Evidence codes: IAGP association of genotype and phenotype

Genes annotated directly (8):
- BRAF (B-Raf proto-oncogene, serine/threonine kinase): IAGP from ClinVar; IAGP from ClinVar PMID:15035987; IAGP from ClinVar PMID:17704260; 1 more
- HOXB13 (homeobox B13): IAGP from ClinVar; IAGP from ClinVar PMID:17576681; IAGP from ClinVar PMID:25741868; 2 more
- KRAS (KRas proto-oncogene, GTPase): IAGP from ClinVar; IAGP from ClinVar PMID:28492532
- NRAS (NRAS proto-oncogene, GTPase): IAGP from ClinVar
- PTEN (phosphatase and tensin homolog): IAGP from ClinVar; IAGP from ClinVar PMID:17942903; IAGP from ClinVar PMID:21194675; 5 more
- RNASEL (ribonuclease L): IAGP from ClinVar; IAGP from OMIM; IAGP from ClinVar PMID:25741868; 1 more
- TP53 (tumor protein p53): IAGP from ClinVar; IAGP from ClinVar PMID:12826609; IAGP from ClinVar PMID:20522432; 1 more
- VEGFA (vascular endothelial growth factor A): IAGP from ClinVar

Disease: Prostate Cancer, Hereditary, 1
Identifier: DOID:9005062
Synonyms: HPC1; PRCA1; RNASEL-RELATED CONDITION
Parent terms: is a Familial Prostate Cancer
